Organism: Homo sapiens
Source: Harmonizome dataset Klijn et al., Nat. Biotechnol., 2015 Cell Line Gene Mutation Profiles
Set type: cell line
Association: gene-cell line associations by mutation of gene in cell line
Measurement: single nucleotide polymorphism by microarray

Genes (311):
ABCC4, ABL2, ABTB3, ACADM, ACY3, ADAM19, ADCY6, ADGRE2, ADNP2, AFF1, AFG1L, AGO3, AKAP13, AKNA, ALDH9A1, ALKBH7, ALS2CL, ANAPC2, ANKRD37, ANKS1A, AOPEP, APBB1, APC, ARHGAP39, ARHGEF9,
ARV1, ASNSD1, ASPM, ASTN2, ATM, ATP5ME, ATXN7L2, B3GNT3, BBS2, BCLAF1, BDKRB2, BIRC6, BIVM, BIVM-ERCC5, BLTP3B, BMP5, BTN2A2, C11orf24, C2CD5, C3, C3orf18, CABLES1, CATSPERG, CCDC14, CCDC186,
CCDC66, CCND1, CDC14B, CDH11, CEP162, CEP164, CEP83, CFLAR, CHD9, CHST6, CLCN2, CLCN4, CLCN5, CNPY3, COBL, COBLL1, CPLANE1, CPS1, CRACD, CRACR2B, CSGALNACT1, CSMD1, CSPP1, CTNND1, CXorf58,
DCAF13, DENND2B, DIDO1, DLG4, DNAJA2, DNAJB9, DNMBP, DOCK11, DOCK5, DORIP1, DPYD, DTX3, DUSP1, EFL1, EPHB3, EPHX4, EXPH5, FANCA, FAT1, FDX1, FGD2, FICD, FNIP2, GAA, GALNT2,
GALNT7, GBE1, GJA9, GLDC, GNS, GSE1, H3-5, HAX1, HEMGN, HIVEP1, HOMEZ, HOXB4, HOXC12, HPN, HRCT1, HSBP1, HSPA1L, HYPK, IARS2, IDS, IER5L, IFNGR1, IFT172, INCENP, INTS13,
INTS6, ISG20L2, JRKL, KALRN, KAT6B, KCNC4, KCNMB4, KEAP1, KIAA0319, KIAA0753, KIAA2013, KIF4B, KLHL17, KMT2B, KMT2C, L3HYPDH, LARP4, LRATD1, LRRC61, LRRC66, LYSMD4, MALT1, MARCHF7, MCM2, MGAT5B,
MIA3, MINPP1, MSL1, MTMR10, MVB12B, MYH14, MYLIP, MYO1C, N4BP2, NAA80, NALCN, NBAS, NCAPH, NFIX, NOCT, NOL4L, NPDC1, NR4A2, NRSN2, NSUN6, NUP160, OAS3, OGDHL, PANK1, PAPSS2,
PARL, PARP9, PCTP, PDLIM5, PDZD8, PELP1, PEX2, PGD, PHC2, PHLDB3, PHLPP1, PINX1, PLEKHH1, PLRG1, PPCS, PPFIA1, PPP1R16A, PPP1R35, PPP1R7, PPP1R9A, PPP2R3C, PRKDC, PROM2, PROSER3, PTPRS,
PYGO2, RAB10, RAB11FIP5, RAB3GAP2, RAD54L, RAPGEF6, RAPH1, RBBP6, RBM10, RBM41, RC3H1, RCAN1, RNF141, RPS20, RTN2, RUNX2, SACS, SAMD4A, SCFD1, SDCCAG8, SEMA3E, SEMA7A, SFSWAP, SH2B1, SH3D19,
SIN3A, SLC25A23, SLC26A2, SLC35C1, SLC46A3, SLC8A1, SLX4, SMARCA4, SMOX, SNRNP200, SPTBN1, SRCIN1, SRRM2, STAB1, STK10, STK11, STK38L, SVEP1, SYNE2, SYNGR1, SYTL4, TAB2, TAF2, TAOK3, TARS3,
TBC1D15, TBC1D8B, TBC1D9B, TCEA3, TCF20, TEAD2, TENM4, TGM2, TGS1, THAP9, TIAM1, TIGD7, TJP3, TM9SF4, TMEM185B, TMEM214, TMEM64, TMEM67, TNFAIP2, TNFRSF11A, TP53, TRAPPC10, TRIM44, TTBK2, TTC39C,
TTLL7, TTPA, TULP4, UBAP2L, UBASH3B, UBE4B, UBTD2, UNC13B, USP13, USP34, USP47, VANGL2, VEGFA, VIRMA, VPS13D, WAPL, WBP4, WDFY3, WNT11, WWC2, ZBTB43, ZDHHC9, ZFHX3, ZFP14, ZFYVE26,
ZNF106, ZNF17, ZNF280B, ZNF283, ZNF34, ZNF384, ZNF717, ZNF776, ZNF850, ZNFX1, ZYG11B

Set: NCI-H1435
Non-small cell lung cancer cell line. (BRENDA Tissue and Enzyme Source Ontology, BTO_0003004)
